CDC42BPB (CDC42 binding protein kinase beta)
Homo sapiens, KEA3, GTEx.coexp library

Content: genes co-expressed with the kinase across GTEx samples

Co-expressed genes (300):
DCLK2, MAGEF1, CACNB3, FUBP3, DNAAF9, DSCAML1, TNRC6A, PRKCA, USP11, NPAS3, KLHL42, WIZ, DYNC1LI2, GPR173, CKB, TAOK2, LSAMP, SHISAL1, RIMS4, DSCAM, TPPP, APC2, HHIPL1, SPRED1, ARHGEF4,
MORN4, BRD3OS, TJP1, ZFP41, YWHAQ, NCS1, MFSD6, STUM, AGAP3, KIDINS220, POLR3H, TSPYL3, NACAD, ABR, RAB22A, HDGFL3, MRFAP1, DLG1, ZCCHC24, GNAO1, LUZP1, PGAP4, TAOK1, RAB41, TCEAL2,
ZC3H7B, TUB, PWWP3A, THRA, ZFYVE21, FMN2, BRINP3, PYGB, DYNC1H1, PRTFDC1, MANBAL, ASIC1, TRIM2, CTNND2, LLGL1, FAM107A, NFASC, DOCK9, SNPH, FGD5-AS1, BTBD2, ZHX1, GPR107, FAM168A, RTL5,
MAGI2, DDHD2, PTPRS, DNAL1, ATN1, PTPRA, MPP2, CMTM4, SHROOM2, BCL2L2, SPTAN1, ATP9A, MTA3, CTTN, TTC3, MAPK10, MAP9, MEGF8, ANKRD65, APP, SLC45A1, ZSCAN18, KCNIP3, PCDHGC3, ARNT2,
KIF3B, CPT1C, ADD1, PCDHGB1, FAM66C, SALL2, PLEKHA6, DLG2, CNRIP1, IPO9, PTN, CEP126, ZFP28, IGIP, ST6GALNAC6, MAGI3, ASTN1, DPYSL2, TCEAL3, FAT1, DOCK7, DMWD, CLCN6, TNPO2, ZNF470,
LRP11, DOCK1, NLGN2, ADGRB1, ZHX3, NACC2, ZNF471, RTL8A, REEP2, PHACTR3, MPRIP, EPN2, PPP1R26, KIF5B, CEP170B, CDC42EP4, PPP2CB, PHLPP1, CRMP1, STOX2, CAMSAP2, CTTNBP2, SCRN1, TMEM8B, GRID1,
RAB11FIP3, ARL3, CSTPP1, KIF1A, PRRC2B, NAT14, NYAP1, SMARCC2, CLIP3, PTPRK, EPB41L1, NR2F1-AS1, MAPK11, PLXNB1, AGAP1, DCTN1, GPR21, CBX6, ELFN2, PNMA1, MEIS3, CST3, FGD1, NCKAP1, PON2,
MYO10, NEO1, IQCE, PEA15, NRSN2, RAC1, BBS1, PRXL2B, SMG6, MAP1A, OCRL, LYNX1, CTIF, SPIN1, ITM2C, ABI2, AIFM3, GNAQ, ARF3, PALM, APBB1, ZBTB4, DENND2A, ALDH7A1, ATAT1,
RUFY3, CASK, COX6A1, MAP6, OPHN1, FAM171A2, DST, WDR45B, CDC42BPA, MACF1, WASF3, EHMT2, ZNF664, STOX1, CAMK2N1, GNL1, TMEM132A, ERC1, SEPTIN2, TOM1L2, TBC1D9B, GNB1, PPP2R2C, ARHGAP35, SGSM2,
RTL8C, GNA12, MED29, PCDHGA9, PRNP, POGK, BRSK1, B4GALNT4, ZC3H12B, ADGRL1, SPIRE2, NORAD, PI4KA, FAM184A, DAGLA, ZNF667-AS1, CLIP2, TUBG2, ZMYND11, ARHGEF12, GATD1, FAM168B, GNA11, NALF1, NOVA2,
TYRO3, GNAZ, SYNGAP1, MT-ATP8, DZIP1, LRRC4B, ZNRF3, AP2B1, CLSTN1, MT-ND4L, POU3F3, HNRNPUL2, FAXC, ASPNAT, PIK3R2, ADCYAP1R1, PCDH9, DBN1, ZNF454, B3GAT1, WDR17, MTSS2, BLTP1, MARK1, PTK2,
C3orf70, MTCL3, CDK20, DYNC1I2, SPTBN1, HERC2, AP2M1, PRICKLE2, ARHGAP5, EXD2, TTBK1, LRRC8A, FLRT1, DTX3, MYO6, ATCAY, NLGN1, DYNLL1, TRAM1L1, RTL6, ITPK1, WASL, CACNG7, C14orf132, ZFR
